# procentriole replication complex

Organism: Gallus gallus
Source: Gene Ontology annotations
Aspect: cellular component
Evidence codes: IEA electronic annotation

A protein complex that acts as a chaperone or scaffold for centriolar proteins during the maturation of the procentriole. Some of its members may become integrated into the growing centriole. Examples are the CPAP(CENPJ)-STIL complex, CEP192-PLK4 complex or CEP152-PLK4 complex in vertebrates.

Genes annotated directly: part of, IEA (6):
CENPJ CEP152 CEP192 PLK4 SASS6 STIL

Identifier: GO:0120099
Parent terms: is a protein-containing complex; part of cytoplasm
